Glucosylceramidases (GBA)
Homo sapiens, HGNC gene groups

References: PMID:26582417.

Identifier: HGNC group 2092

Members (3):
- GBA1 (glucosylceramidase beta 1)
- GBA2 (glucosylceramidase beta 2)
- GBA3 (glucosylceramidase beta 3 (gene/pseudogene))
